Set: inorganic anion transmembrane transport (GO:0098661)
Species: Danio rerio
Database: FishEnrichr library GO Biological Process 2018
Set type: genes annotated to a Gene Ontology biological process

Genes (50):
- slc20a1a (solute carrier family 20 member 1a)
- gabra1 (gamma-aminobutyric acid type A receptor subunit alpha1)
- gabra6b (gamma-aminobutyric acid type A receptor subunit alpha6b)
- glrba (glycine receptor, beta a)
- zgc:153039 (zgc:153039)
- slc26a5 (solute carrier family 26 member 5)
- slc26a4 (solute carrier family 26 member 4)
- slc25a3a (solute carrier family 25 member 3a)
- slc25a14 (solute carrier family 25 member 14)
- glra2 (glycine receptor, alpha 2)
- gabrg2 (gamma-aminobutyric acid type A receptor subunit gamma2)
- slc12a10
- slc12a8 (solute carrier family 12 member 8)
- gabra5 (gamma-aminobutyric acid type A receptor subunit alpha5)
- slc12a7b (solute carrier family 12 member 7b)
- slc26a6.1 (solute carrier family 26 member 6, tandem duplicate 1)
- gabra6a (gamma-aminobutyric acid type A receptor subunit alpha6a)
- clcn7 (Cl-/H+ antiporter 7)
- si:cabz01102082
- gabra2a (gamma-aminobutyric acid type A receptor subunit alpha2a)
- slc12a2 (solute carrier family 12 member 2)
- glra4b (glycine receptor, alpha 4b)
- slc25a3b (solute carrier family 25 member 3b)
- cftr (CF transmembrane conductance regulator)
- slc12a1 (solute carrier family 12 member 1)
- gabrg1 (gamma-aminobutyric acid type A receptor subunit gamma1)
- glra1 (glycine receptor, alpha 1)
- gabra4 (gamma-aminobutyric acid type A receptor subunit alpha4)
- slc26a6l1 (solute carrier family 26 member 6, like 1)
- clcn6 (Cl-/H+ antiporter 6)
- slc26a2 (solute carrier family 26 member 2)
- slc20a2 (solute carrier family 20 member 2)
- slc26a11 (solute carrier family 26 member 11)
- slc26a3.1 (solute carrier family 26 member 3)
- slc12a9 (solute carrier family 12 member 9)
- slc12a3 (solute carrier family 12 member 3)
- gabra3 (gamma-aminobutyric acid type A receptor subunit alpha3)
- slc26a1 (solute carrier family 26 member 1)
- glrbb (glycine receptor, beta b)
- slc12a7a (solute carrier family 12 member 7a)
- slc26a10 (solute carrier family 26 member 10)
- glra3 (glycine receptor, alpha 3)
- si:ch211-117c9
- slc25a10b (solute carrier family 25 member 10b)
- si:cabz01090193
- slc12a5b (solute carrier family 12 member 5b)
- glra4a (glycine receptor, alpha 4a)
- slc20a1b (solute carrier family 20 member 1b)
- si:ch1073-100f3
- slc12a4 (solute carrier family 12 member 4)
